Organism: Homo sapiens
Source: miEAA, miRTarBase mature

microRNAs (21):
hsa-miR-1277-5p, hsa-miR-374a-5p, hsa-miR-4517, hsa-miR-21-5p, hsa-miR-493-5p, hsa-miR-5583-3p, hsa-miR-615-3p, hsa-miR-590-5p, hsa-miR-374b-5p, hsa-miR-5011-5p, hsa-miR-410-3p, hsa-miR-5692b, hsa-miR-1276, hsa-miR-4796-5p, hsa-miR-190a-3p, hsa-miR-654-3p, hsa-miR-27b-5p, hsa-miR-369-3p, hsa-miR-5692c, hsa-miR-455-3p, hsa-miR-5580-3p

microRNA set: DDX55
